formation of primary germ layer
Gallus gallus, Gene Ontology annotations

The formation of the ectoderm, mesoderm and endoderm during gastrulation.

Identifier: GO:0001704
Parent terms: is a anatomical structure formation involved in morphogenesis; part of gastrulation
Child terms with annotated genes: ectoderm formation (1); endoderm formation (30); mesoderm formation (21); cell fate commitment involved in formation of primary germ layer (6)
Aspect: biological process
Evidence codes: IEA electronic annotation

Genes annotated directly (1):
- ATOH8 (atonal bHLH transcription factor 8): involved in, IEA

Further genes annotated to more specific terms (50):
MESP2, ACVR2A, DUSP4, LAMA3, ITGB5, INHBA, COL12A1, SOX7, A0A8V0ZI40, ITGB2, TBX19, ITGB3, MMP9, ITGA8, CRB2, CTR9, SETD2, AHDC1, HOXA11, SOX17, ACVR2B, TAF10, LHX1, MMP2, ITGA2,
BMP4, WLS, PAF1, FN1, BRD3, ITGA7, MESP1, MMP15, LAMB1, DUSP1, ITGAV, TBXT, FGF2, ITGA4, COL6A1, ITGB1, ITGA3, RTF1, COL8A1, MIXL1, ATVR1, CDC73, DUSP5, MSGN1, EOMES
